# Fur-2 iModulon

Organism: Escherichia coli K-12 MG1655
Source: iModulonDB, dataset precise815
Method: independent component analysis of an RNA expression compendium
Expression variance explained: 0.75%

Member genes:
- fhuA (b0150): ferrichrome outer membrane transporter/phage receptor [Inorganic ion transport and metabolism]
- fhuC (b0151): iron(III) hydroxamate ABC transporter ATP binding subunit [Inorganic ion transport and metabolism]
- fhuD (b0152): iron(III) hydroxamate ABC transporter periplasmic binding protein [Inorganic ion transport and metabolism]
- ybaN (b0468): conserved inner membrane protein YbaN [Function unknown]
- fes (b0585): enterochelin esterase [Inorganic ion transport and metabolism]
- ybdZ (b4511): enterobactin biosynthesis protein YbdZ [Function unknown]
- fepC (b0588): ferric enterobactin ABC transporter ATP binding subunit [Inorganic ion transport and metabolism]
- fepG (b0589): ferric enterobactin ABC transporter membrane subunit FepG [Inorganic ion transport and metabolism]
- fepD (b0590): ferric enterobactin ABC transporter membrane subunit FebD [Inorganic ion transport and metabolism]
- entS (b0591): enterobactin exporter EntS [Amino acid transport and metabolism]
- fepB (b0592): ferric enterobactin ABC transporter periplasmic binding protein [Inorganic ion transport and metabolism]
- entC (b0593): isochorismate synthase EntC [Coenzyme transport and metabolism]
- entB (b0595): enterobactin synthase component B [Secondary metabolites biosynthesis, transport, and catabolism]
- entA (b0596): 2,3-dihydro-2,3-dihydroxybenzoate dehydrogenase [Lipid transport and metabolism]
- entH (b0597): proofreading thioesterase in enterobactin biosynthesis [Secondary metabolites biosynthesis, transport, and catabolism]
- efeU (b4490): inactive ferrous iron permease EfeU, N-terminal fragment
- efeO (b1018): ferrous iron transport system protein EfeO [Inorganic ion transport and metabolism]
- tonB (b1252): Ton complex subunit TonB [Intracellular trafficking, secretion, and vesicular transport]
- yncE (b1452): PQQ-like domain-containing protein YncE [Function unknown]
- yddA (b1496): ABC transporter family protein YddA [Inorganic ion transport and metabolism]
- ydhV (b1673): putative oxidoreductase [Energy production and conversion]
- ydhY (b1674): putative 4Fe-4S ferredoxin-type protein [Energy production and conversion]
- ydiE (b1705): PF10636 family protein YdiE [Inorganic ion transport and metabolism]
- mntP (b1821): Mn(2(+)) exporter [Inorganic ion transport and metabolism]
- ftnA (b1905): ferritin iron storage protein [Inorganic ion transport and metabolism]
- yoeA (b4582): CP4-44 prophage; TonB-dependent receptor plug domain-containing protein YoeA [Inorganic ion transport and metabolism]
- rcnA (b2106): Ni(2(+))/Co(2(+)) exporter [Intracellular trafficking, secretion, and vesicular transport]
- yojI (b2211): ABC transporter family protein/microcin J25 efflux protein [Inorganic ion transport and metabolism]
- nrdH (b2673): glutaredoxin-like protein [Post-translational modification, protein turnover,and chaperones]
- nrdI (b2674): dimanganese-tyrosyl radical cofactor maintenance flavodoxin NrdI [Nucleotide transport and metabolism]
- exbD (b3005): Ton complex subunit ExbD [Intracellular trafficking, secretion, and vesicular transport]
- exbB (b3006): Ton complex subunit ExbB [Intracellular trafficking, secretion, and vesicular transport]
- nfeF (b3070): NADPH-dependent ferric chelate reductase [Inorganic ion transport and metabolism]
- bfd (b3337): bacterioferritin-associated ferredoxin [Inorganic ion transport and metabolism]
- feoA (b3408): ferrous iron transport protein A [Inorganic ion transport and metabolism]
- feoB (b3409): Fe(2(+)) transporter FeoB [Inorganic ion transport and metabolism]
- feoC (b3410): ferrous iron transport protein FeoC [Transcription]
- sodA (b3908): superoxide dismutase (Mn) [Inorganic ion transport and metabolism]
- fecR (b4292): regulator for fec operon, periplasmic [Inorganic ion transport and metabolism]
- fecI (b4293): RNA polymerase sigma factor FecI [Transcription]
- fhuF (b4367): hydroxamate siderophore iron reductase [Function unknown]

Regulator: Fur
Category: Metal Homeostasis
Overlap with the known regulon: precision 54%, recall 33%
